# AtNLP4 binding targets

Organism: Arabidopsis thaliana
Source: Plant Cistrome DAP-seq (O'Malley et al. 2016)
Assay: DAP-seq on native, methylated leaf genomic DNA
Peaks: 486
Target rule: peak summit from 1,000 bp upstream to 200 bp downstream of the gene start

Genes with a peak near their start (76):
AT3G60860, LTPG2, AT4G07380, TOP3A, AT2G48130, AT3G04903, AT2G08986, AT3G41768, RGF5, AT4G13450, FCLY, FEZ, AT5G59616, AT1G13480, AT3G15180, AT5G59613, HSP17.6II, AT2G33855, RALFL32, AT4G36648, AT2G13510, AT5G10340, PMI2, AT3G41761, FADA,
AT1G69480, AT2G47740, LTP12, AT3G22060, AT3G41979, AT2G01010, AT4G25150, AT3G41762, AT3G28330, AT3G58550, AT2G24320, ATR2, AT4G38092, AT5G66270, AT2G01020, AT4G20290, AT5G14910, RBL3, AT2G01021, CLUB, AT4G27020, UBC11, AT1G80130, emb2742, AT3G03456,
AT5G47610, AT5G44300, AT5G53960, EXPA21, PMI15, AKR4C8, AT5G20080, AT1G66850, FTSH11, AT2G37750, AT1G61920, AT4G08868, EDA4, AT5G24080, GSTF12, AT4G00600, AT5G29624, VPS26B, AT2G45020, AT1G24510, AT2G01023, AT2G07687, IAA28, AT3G53440, YLS9,
AT3G44380

Family: NLP
GEO sample: GSM1925614
